Organism: Pseudomonas aeruginosa PAO1
Source: Gene Ontology annotations
Aspect: biological process
Evidence codes: IBA biological aspect of ancestor; IDA direct assay; IEA electronic annotation; IMP mutant phenotype

Genes annotated directly (14):
- phzG1 (pyridoxamine 5'-phosphate oxidase): involved in, IDA PMID:11591691
- phzB1: involved in, IDA PMID:11591691; IEA
- phzB2: involved in, IDA PMID:11591691; IEA
- phzD1: involved in, IEA
- phzE1: involved in, IDA PMID:11591691
- phzA2: involved in, IDA PMID:11591691; IEA
- phzD2: involved in, IEA
- phnA (anthranilate synthase component I): involved in, IMP PMID:2153661
- phzC1: involved in, IDA PMID:11591691; IBA
- phzF1 (trans-2,3-dihydro-3-hydroxyanthranilate isomerase): involved in, IDA PMID:11591691
- PA2843 (aldolase): involved in, IBA
- phzA1: involved in, IDA PMID:11591691; IEA
- phnB (anthranilate synthase component II): involved in, IMP PMID:2153661; IBA
- phzG2 (pyridoxamine 5'-phosphate oxidase): involved in, IDA PMID:11591691

GO term: phenazine biosynthetic process
The chemical reactions and pathways resulting in the formation of a phenazine antibiotic, a polycyclic pyrazine with two nitrogen atoms in the ring.
Identifier: GO:0002047
Parent terms: is a antibiotic biosynthetic process
